Organism: Mus musculus (genes given as human orthologs)
Source: Harmonizome dataset MPO Gene-Phenotype Associations
Set type: phenotype
Association: gene-phenotype associations from phenotyping studies of knockout mice
Measurement: association by various assays depending on phenotype

Genes (46):
ABCA3, ACE2, ADGRF5, ADRA2B, ATR, BMAL1, CCN2, CSRP3, DEDD, DHCR7, DLG1, ESR1, FEN1, FGF9, GLI2, GLI3, GPC3, GPI, GRB10, HEY2, HOXA5, HSPB8, KCNQ1OT1, KIFAP3, KLF3,
LDHA, LOX, MAPK6, NEK6, NFE2L2, NFIB, NKX2-1, NOL3, NPC1, NPC2, NR3C1, POR, PPARGC1A, PTGER4, SCNN1G, SNORD50A, SNORD50B, SNX5, SPP1, STK40, TLR2

Gene list: abnormal lung weight
anomaly in the average weight of the lung (Mammalian Phenotype Ontology, MP_0005629)
Link: http://www.informatics.jax.org/searches/Phat.cgi?id=MP:0005629
